Organism: Homo sapiens
Source: Enrichr library Rummagene signatures
Set type: gene sets mined from supplementary tables of open-access papers
Resource: https://rummagene.com/

Labelled up (11):
ADAMTS9, ANXA1, CCN4, CLEC3B, DOK5, FST, LAMA4, LTBP1, SMPD3, VCAN, WIF1

Set: PMC4640532-pone.0142570.s002.xlsx-up Unique DEG 13-Unnamed 2
Study: PMC4640532
